# MP_THIN_COCHLEAR_HAIR_CELL_STEREOCILIA

Organism: Mus musculus
Source: MSigDB 2026.2.Mm, Mammalian Phenotype Ontology

reduced thickness of the nonmotile, actin-filled specialized microvilli (stereocilia) which are normally arrayed on cochlear inner and outer hair cells

Members (5):
- Espn (espin)
- Grxcr1 (glutaredoxin, cysteine rich 1)
- Myo15a (myosin XVA)
- Pls1 (plastin 1 (I-isoform))
- Ripor2 (RHO family interacting cell polarization regulator 2)

Exact source: MP:0004525
